# cholesterol homeostasis

Organism: Danio rerio
Source: Gene Ontology annotations
Aspect: biological process
Evidence codes: IBA biological aspect of ancestor; IEA electronic annotation; IGI genetic interaction; IMP mutant phenotype

Any process involved in the maintenance of an internal steady state of cholesterol within an organism or cell.

Genes annotated directly (8):
- abcg8 (ATP binding cassette subfamily G member 8): involved in, IEA
- angptl3 (angiopoietin like 3): involved in, IBA; IEA
- cyp7a1 (cytochrome P450 family 7 subfamily A member 1): involved in, IEA; IBA
- lamtor1 (late endosomal/lysosomal adaptor, MAPK and MTOR activator 1): involved in, IEA
- ldlra (low density lipoprotein receptor a): acts upstream of or within, IMP PMID:29187523 | involved in, IBA
- npc1 (Niemann-Pick disease, type C1): acts upstream of or within, IMP PMID:29897878; IMP PMID:37008782 | involved in, IBA
- spx (spexin hormone): involved in, IMP PMID:29116147
- stab2 (stabilin 2): acts upstream of or within, IGI with ZFIN:ZDB-GENO-230908-3 PMID:35247629

Genes annotated directly: involved in, IBA (10):
abcg4a, apoba, apobb.1, apobb.2, cyp39a1, cyp7a1b, lpl2a, lplb, nr1h3, nr1h5

Identifier: GO:0042632
Parent terms: is a sterol homeostasis
